ISCU (Homo sapiens): relations recorded in MSigDB transcription factor motif sets

ISCU has its expression controlled by CREB1; E4F1; ESR1; ESRRA; ETV7; GABPA; GABPB2; MAZ; NRF1; PAX4; YY1.